Organism: Homo sapiens
Source: Harmonizome dataset HPO Gene-Disease Associations
Set type: phenotype
Association: gene-phenotype associations by mapping disease genes to disease phenotypes
Measurement: association by data aggregation

Genes (19):
UBE3A, GJC2, PPP2R2B, SLC12A6, MPZ, CDKL5, FGF14, PMP22, ANO3, PDK3, KIF1C, GBA2, TFG, MECP2, PLP1, SCP2, SMN1, SETX, UCHL1

Gene set: tremor by anatomical site
Tremor classified by the affected body part. (Human Phenotype Ontology, HP_0030188)
Link: http://compbio.charite.de/hpoweb/showterm?id=HP:0030188
